Organism: Rattus norvegicus
Source: miEAA, GO Annotations indirect mature

microRNAs (1):
rno-miR-30a-5p

microRNA set: Notch receptor processing (GO:0007220)
